Gene set: Fluvoxamine
Species: Homo sapiens
Database: Harmonizome dataset HMDB Metabolites of Enzymes
Description: A 5-methoxyvalerophenone O-(2-aminoethyl)oxime that has formula C15H21F3N2O2. (Chemical Entities of Biological Interest Ontology, CHEBI_5138)
Link: http://www.hmdb.ca/metabolites/HMDB14322
Set type: metabolite
Association: protein-metabolite associations by manual literature curation
Measurement: association by literature curation

Genes (12):
- ABCB1 (ATP binding cassette subfamily B member 1)
- CYP1A1 (cytochrome P450 family 1 subfamily A member 1)
- CYP1A2 (cytochrome P450 family 1 subfamily A member 2)
- CYP2B6 (cytochrome P450 family 2 subfamily B member 6)
- CYP2C19 (cytochrome P450 family 2 subfamily C member 19)
- CYP2C9 (cytochrome P450 family 2 subfamily C member 9)
- CYP2D6 (cytochrome P450 family 2 subfamily D member 6 (gene/pseudogene))
- CYP2E1 (cytochrome P450 family 2 subfamily E member 1)
- CYP3A4 (cytochrome P450 family 3 subfamily A member 4)
- CYP3A5 (cytochrome P450 family 3 subfamily A member 5)
- CYP3A7 (cytochrome P450 family 3 subfamily A member 7)
- SLC6A4 (solute carrier family 6 member 4)
